Organism: Mus musculus
Source: miEAA, miRTarBase mature

microRNAs (3):
mmu-miR-1894-5p mmu-miR-3473c mmu-miR-692

microRNA set: Hhex
